Organism: Danio rerio
Source: Alliance of Genome Resources curated wild-type expression
Aspect: zebrafish anatomy

Genes expressed here (15):
- rxfp3 (relaxin family peptide receptor 3): (Pharyngula:Prim-5, RNA in situ) PMID:25384467
- cyp21a2 (cytochrome P450 family 21 subfamily A member 2): (Hatching:Long-pec, RNA in situ) PMID:33724412; (Pharyngula:Prim-5, RNA in situ) PMID:28938470
- dbh (dopamine beta-hydroxylase (dopamine beta-monooxygenase)): (Hatching:Long-pec, RNA in situ) PMID:17082325; (Larval:Protruding-mouth, RNA in situ) PMID:17082325; 1 more
- prox1a (prospero homeobox 1a): (Pharyngula:Prim-15, RNA in situ) PMID:17507405; (Pharyngula:Prim-15, RNA in situ) PMID:22313811; 6 more
- hsd3b (hydroxy-delta-5-steroid dehydrogenase, 3 beta): (Larval:Protruding-mouth, expression assay) PMID:16753140
- nr5a1a (nuclear receptor subfamily 5, group A, member 1a): (Pharyngula:Prim-25, RNA in situ) PMID:25248158; (Pharyngula:Prim-25, RNA in situ) PMID:14645735; 25 more
- cyp11c1 (cytochrome P450, family 11, subfamily C, polypeptide 1): (Hatching:Long-pec, RNA in situ) PMID:32222764
- cyp11a1.1 (cytochrome P450 family 11 subfamily A member 1, tandem duplicate 1): (Pharyngula:Prim-5, RNA in situ) PMID:18586978; (Larval:Protruding-mouth, RNA in situ) PMID:17082325; 3 more
- mc2r (melanocortin 2 receptor): (Hatching:Long-pec, RNA in situ) PMID:17082325
- adora2ab (adenosine A2a receptor b): (Pharyngula:Prim-25, RNA in situ) PMID:19070682; (Pharyngula:Prim-5, RNA in situ) PMID:19070682
- ren (renin): (Pharyngula:Prim-15, RNA in situ) PMID:14645735; (Pharyngula:Prim-25, RNA in situ) PMID:14645735; 1 more
- nr5a1b (nuclear receptor subfamily 5, group A, member 1b): (Hatching:Long-pec, RNA in situ) PMID:33724412
- star (steroidogenic acute regulatory protein): (Pharyngula:Prim-5, RNA in situ) PMID:17082325; (Hatching:Long-pec, RNA in situ) PMID:17082325; 1 more
- nr0b1 (nuclear receptor subfamily 0, group B, member 1): (Pharyngula:Prim-15, RNA in situ) PMID:16840536
- slc43a1a (solute carrier family 43 member 1a): (Pharyngula:Prim-5, RNA in situ) PMID:19443642

Structure: interrenal primordium
Multi-tissue structure located in the kidney that develops into the interrenal gland.
Identifier: ZFA:0001346
Parent terms: is a anatomical entity; is a multi-tissue structure; part of pronephros
